GO term: mitochondrial tRNA modification
Species: Canis lupus familiaris
Database: Gene Ontology annotations
Description: The covalent alteration of one or more nucleotides within a mitochondrial tRNA molecule to produce a mitochondrial tRNA molecule with a sequence that differs from that coded genetically.
Identifier: GO:0070900
Parent terms: is a tRNA modification; is a mitochondrial tRNA processing; is a mitochondrial RNA modification
Child terms with annotated genes: mitochondrial tRNA wobble uridine modification (2); mitochondrial tRNA methylation (3); mitochondrial tRNA pseudouridine synthesis (2)
Aspect: biological process
Evidence codes: IBA biological aspect of ancestor; IEA electronic annotation

Genes annotated directly (2):
- CDK5RAP1 (CDK5 regulatory subunit associated protein 1): involved in, IBA
- GTPBP3 (GTP binding protein 3, mitochondrial): involved in, IEA

Further genes annotated to more specific terms (6):
TRMT5 HSD17B10 RPUSD4 TRMT10C TRUB2 MTO1
